Transcription factor: ZNF382 (zinc finger protein 382)
Species: Homo sapiens
Database: ChEA3 tissue library, heart
Content: genes co-expressed with the factor in samples of this tissue

Co-expressed genes (300):
RP11-307A17.2, PDE11A, GTF2H2C, CYP4F3, ANKFN1, ZNF257, CLEC4E, LIMS3, FAAP24, RPS7P1, RP11-209M4.1, SHLD2P2, CXCR2P1, ENKUR, GAPDHP67, RP11-278L15.6, BTK, R3HCC1L, GCA, TOM1L1, KCTD21, LMTK1, FAR2P2, FBXO41, EVA1C,
ADAP1, PHF8, ITPKC, SLC45A4, DCDC2, D2HGDH, TUT7, P2RX1, RHPN2, UPF3B, UBE2W, MACIR, MCTP1, FGFR1OP2, AP1M1, ZC3H4, NBEA, MICALL2, AMT, GNAO1, PEX6, AXIN1, IDE, ZNF142, TNFRSF1B,
EPHA7, RFC1, TOX4, RHOF, PLEKHJ1, BCOR, RAP2B, STK17A, TNPO3, RNF24, TLE3, NHSL3, DERL1, FBRS, LOC102724594, SEMA4B, REPS2, ROCK2, PPP6R3, FYB1, KIAA2013, SMG7, OSTM1, RBM12B, SLC39A10,
TANC1, TTC7B, MRPS25, PDHX, TRAPPC1, LCOR, MARCHF7, DHX33, GRK6, USP24, SENP3, CHD1, MTURN, COPZ1, LRBA, ISYNA1, GSK3B, CKAP2, UBE2D2, PKNOX1, ASAP1, ADNP, NRGN, RC3H2, KCTD20,
CAVIN2, TMTC1, CHP1, GOLM2, STAG2, ETS1, UBR4, MAST4, DCTN2, SRSF10, XPR1, NAA50, PATJ, CUX1, SPECC1, GFI1B, MTPN, TBL1XR1, HCFC1, SYNCRIP, RAD21, BRD3, ATAD5, ZBTB4, ILF3,
MGAT1, BNIP3L, DNM3, HACD3, DHX9, ABCC3, SLC7A1, DNAJB6, RPAP2, EPB41L4A, DNM1P51, GADL1, ZNF493, MTRNR2L4, EYS, VCL, RP11-484L7.2, TAF1, C5AR2, ATP10B, SPINK9, FAM241A, ERCC4, ZNF583, ZNF439,
KYNU, TMEM45A, SLC35E3, DNAL1, REL, ANKRD36B, CCDC125, ZNF440, ZNF345, FRRS1L, ZNF100, ZNF544, MIPOL1, SANBR, ZNF765, TMEM259, RBM8A, TNFRSF9, ZNF566, ZNF844, GOLGA2P5, RP11-586D19.1, DUSP19, ALG11, THADA,
REXO1L1P, POC1B, RP11-726G1.1, SPINT2, ORC4, SLC19A3, C4orf36, MTRNR2L6, SOX6, RP11-124L9.2, PIAS2, DCDC1, RAD23B, GCNT3, SEC14L6, PSD4, RPS6KA5, TRIQK, ZNF556, SGK3, CCDC144A, TUBB1, NAV3, GTF2H2, EFCAB11,
ADH4, NOPCHAP1, PLEKHD1, C12orf76, ZNF785, TSPEAR, ITGA2B, NIBAN3, FBXO24, MCF2L2, PLEKHA2, DHCR24, DMXL2, FRMPD1, CTD-3105H18.18, SIGLEC14, GSG1, NBPF20, TYW5, PRDM7, KPNA5, SSUH2, RP11-386I23.1, DCAF16, MDS2,
TAF8, APOBEC3G, ZNF585A, ACBD7, GALR1, TSPAN19, TMEM191C, NTRK3, RP11-451G4.2, RP11-212P7.1, NOS2P3, ABCA8, CATSPERG, KCNJ10, ZNF677, KRT15, CEP295, CD101, RIMKLBP2, DDX25, RP11-526A4.1, ZNF253, ADAT1, BRAF, MAP1LC3C,
ACTG1P9, KCNC2, CFAP74, USP54, NPAT, DDX3X, ZNF283, SDCCAG8, SLC27A5, RP11-347C12.3, SLC26A8, GALK2, ASTN2, MMS22L, ZNF320, PARP16, C16orf95, OTOA, PLEKHH2, NOP53, ZNF486, RP3-499B10.3, RP11-402K9.1, KLF2P4, KB-1980E6.2,
CDC42SE2, CEP41, ZNF724, NEIL3, PAAF1, MYORG, MROH8, AK7, FAM90A24, PRKD3, RP11-820K3.3, RASGRP3, RBMXL1, MOCS3, ANKRD36BP2, RP11-345J4.3, MAP3K15, CLLU1, HMGB1P8, MTBP, LAX1, AP003068.18, CASP10, NBPF26, NRDE2
